# Natural killer (NK) cells, Skeletal muscle

Organism: Homo sapiens
Source: singleCellBase
Tissue: Skeletal muscle

Markers, PMID 31937892 (3):
- CCL4 (C-C motif chemokine ligand 4)
- GNLY (granulysin)
- NKG7 (natural killer cell granule protein 7)

Papers: Single-cell transcriptional profiles in human skeletal muscle
